Chaetodipus formosus: curated Gene Ontology annotations
Source: UniProt-GOA
Evidence codes: ISS sequence or structural similarity

mitochondrial inner membrane (cellular component, GO:0005743)
- MT-CYB (Cytochrome b): located in, ISS
